erythrokeratodermia variabilis et progressiva 6
Homo sapiens, Rat Genome Database disease ontology annotations

An erythrokeratodermia variabilis that is characterized by erythematous hyperkeratotic plaques that develop within the first year of life, beginning on distal extremities and progressing to involve the face, wrists, and ankles, with sparing of volar surfaces and that has material basis in heterozygous mutation in the TRPM4 gene on chromosome 19q13.

Identifier: DOID:0080766
Synonyms: EKVP6
Parent terms: is a erythrokeratodermia variabilis; is a autosomal dominant disease
Evidence codes: IAGP association of genotype and phenotype

Genes annotated directly (1):
- TRPM4 (transient receptor potential cation channel subfamily M member 4): IAGP from ClinVar; IAGP from OMIM; IAGP from ClinVar PMID:16199547; 4 more
